GO term: IgA binding
Species: Rattus norvegicus
Database: Gene Ontology annotations
Description: Binding to an immunoglobulin of an IgA isotype.
Identifier: GO:0019862
Parent terms: is a immunoglobulin binding
Aspect: molecular function
Evidence codes: IEA electronic annotation; ISO sequence orthology; ISS sequence or structural similarity

Genes annotated directly (4):
- Jchain (joining chain of multimeric IgA and IgM): enables, IEA; ISO
- Fcamr (Fc alpha and mu receptor): enables, ISO
- Ambp (alpha-1-microglobulin/bikunin precursor): enables, ISS; IEA; ISO
- Fcar (Fc alpha receptor): enables, ISO
